Gene list: cabp1
Organism: Homo sapiens
Source: Harmonizome dataset GeneRIF Biological Term Annotations
Set type: biological term
Association: gene-biological term associations from literature-supported statements describing functions of genes
Measurement: association by literature curation
calcium binding protein 1. Calcium binding proteins are an important component of calcium mediated cellular signal transduction. This gene encodes a protein that belongs to a subfamily of calcium binding proteins which share similarity to calmodulin. The protein encoded by this gene regulates the gating of voltage-gated calcium ion channels. This protein inhibits calcium-dependent inactivation and supports calcium-dependent facilitation of ion channels containing voltage-dependent L-type calcium channel subunit alpha-1C. This protein also regulates calcium-dependent activity of inositol 1,4,5-triphosphate receptors, P/Q-type voltage-gated calcium channels, and transient receptor potential channel TRPC5. This gene is predominantly expressed in retina and brain. Alternative splicing results in multiple transcript variants encoding disinct isoforms. [provided by RefSeq, Jul 2012] (NCBI Entrez Gene Database, 9478)

Genes (2):
- CACNA1C (calcium voltage-gated channel subunit alpha1 C)
- CABP1 (calcium binding protein 1)
